microRNA set: positive regulation of collagen biosynthetic process (GO:0032967)
Species: Rattus norvegicus
Database: miEAA, GO Annotations indirect mature

microRNAs (20):
rno-let-7a-5p, rno-let-7b-5p, rno-let-7c-5p, rno-let-7d-3p, rno-let-7i-5p, rno-miR-129-5p, rno-miR-133a-3p, rno-miR-133b-3p, rno-miR-138-5p, rno-miR-185-5p, rno-miR-190a-5p, rno-miR-208a-3p, rno-miR-223-3p, rno-miR-26b-5p, rno-miR-27b-3p, rno-miR-30c-5p, rno-miR-320-3p, rno-miR-378a-5p, rno-miR-382-5p, rno-miR-92a-3p
